Organism: Mus musculus
Source: miEAA, miRPathDB KEGG mature

microRNAs (28):
mmu-miR-302a-3p, mmu-miR-378a-3p, mmu-miR-302b-3p, mmu-miR-712-5p, mmu-miR-3058-5p, mmu-miR-148a-3p, mmu-miR-3475-3p, mmu-miR-122-5p, mmu-miR-291a-3p, mmu-miR-148b-3p, mmu-miR-302d-3p, mmu-miR-3077-3p, mmu-miR-5114, mmu-miR-493-3p, mmu-miR-294-3p, mmu-miR-1224-5p, mmu-miR-181c-5p, mmu-miR-152-3p, mmu-miR-3471, mmu-miR-1960, mmu-miR-181b-5p, mmu-miR-1194, mmu-miR-3106-5p, mmu-miR-181d-5p, mmu-miR-126a-5p,
mmu-miR-295-3p, mmu-miR-509-5p, mmu-miR-5133

microRNA set: Allograft rejection
